Organism: Homo sapiens
Source: Comparative Toxicogenomics Database

Marker or mechanism genes (5):
- ATP7B (ATPase copper transporting beta): PMID 38761876
- FASLG (Fas ligand): PMID 19429229
- IGSF1 (immunoglobulin superfamily member 1): PMID 23143598
- PPP3CA (protein phosphatase 3 catalytic subunit alpha): PMID 17785681
- TSC22D3 (TSC22 domain family member 3): PMID 22556341

Disease: Testicular Diseases
Identifier: MESH:D013733
